amine transport
Mus musculus, Gene Ontology annotations

The directed movement of amines, including polyamines, organic compounds containing one or more amino groups, into, out of or within a cell, or between cells, by means of some agent such as a transporter or pore.

Identifier: GO:0015837
Parent terms: is a nitrogen compound transport
Child terms with annotated genes: aminergic neurotransmitter loading into synaptic vesicle (4); methylammonium transport (2); ethanolamine transport (4)
Aspect: biological process
Evidence codes: IEA electronic annotation; ISO sequence orthology; ISS sequence or structural similarity

Genes annotated directly (5):
- Aqp9 (aquaporin 9): involved in, ISS; ISO
- Slc22a16 (solute carrier family 22 (organic cation transporter), member 16): involved in, IEA
- Slc22a2 (solute carrier family 22 (organic cation transporter), member 2): involved in, IEA; ISO
- Slc6a14 (solute carrier family 6 (neurotransmitter transporter), member 14): involved in, IEA
- Slc7a8 (solute carrier family 7 (cationic amino acid transporter, y+ system), member 8): involved in, IEA

Further genes annotated to more specific terms (10):
Slc18a1, Rhag, Slc18a2, Th, Aqp8, Slc44a2, Slc44a1, Flvcr1, Ddc, Flvcr2
